Organism: Homo sapiens
Source: Harmonizome dataset CCLE Cell Line Gene Expression Profiles
Set type: cell line
Association: gene-cell line associations by differential expression of gene across cell lines
Measurement: gene expression by microarray

High expression (343):
IFT52, ZDHHC6, LOC100506236, SLC25A48, CYP26A1, DPPA5, CHD6, CCDC174, ARHGAP21, CAPN7, TIAL1, CAND2, ZNF112, JMJD1C, SEMA3D, LGI1, LGALS14, CHRDL2, PROK1, ENKUR, L3MBTL1, TTI1, RFXANK, LSM3, CDK1,
ZNF567, ADO, SETD5, THUMPD3, NRBF2, RPRD1B, RALGAPB, RAB5A, MYL7, LOC100506725, ATP13A4, FGFR2, FOXO4, ZNF362, JAGN1, REEP3, RBSN, TAMM41, CDR1, TATDN2, FANCD2, VHL, NUAK1, PLD3, C6,
IFT70B, CIDEC, THNSL1, RPUSD3, LOC148413, ATE1, C1orf105, BRPF1, TSEN2, OAT, FAM204A, ABCA11P, MKRN2, RAF1, COMMD7, FAM66C, THRB, ZNF641, HEATR4, PLCG1, EMILIN3, TREH, SNHG11, C12orf56, SLC27A6,
POFUT1, ALPG, TNNT3, DMRT3, ACSBG1, ZER1, YWHAB, CTSV, ANK3, PHEX, PTH1R, NUP98, P2RY1, WNT6, CYP1A2, HSD3B1, XPC, CASQ2, LOC339975, TPR, FRA10AC1, ZNF134, ZNF211, KRT1, SERTAD3,
LAMB4, MAU2, PRRT3, MTMR14, SYNE4, CACUL1, GTF3C4, SRSF6, PRPF40A, SEC13, DDX17, SGK2, TMEM40, HACL1, UPF1, ZNF662, AADACL2, BORCS8, SLC46A1, HDAC11, CD160, NOX4, ADAMTS18, ZNF565, MORN3,
ZNF285, BRK1, VIT, GPATCH1, GPAM, AURKAIP1, OSBPL9, PDGFD, RNFT1, SLC49A4, ZBED5, NAALAD2, ITPKC, ANKHD1, H2BC5, CCDC3, ZNF233, TAC3, COMP, OSBPL1A, KANK4, ITLN1, CMYA5, NSMCE4A, IVNS1ABP,
CYP1A1, ZNF649, SLC16A10, LGR4, DUSP14, SAE1, LOC100129550, BRD8, KIAA1217, LOC653160, CXCL14, TMEM117, ARHGAP28, LOC100507537, FBN3, SHTN1, CRELD1, MRPL20, DENND10P1, MYBL2, PRR9, ATG7, LMO4, GNAS-AS1, APOC3,
NPY2R, ODAM, CHST13, USP47, RIF1, PTPRZ1, RANBP17, KAT14, SMPDL3A, BCAM, TMEM43, GLRA2, TNNT2, PKP3, P2RX2, NR2C2, GUCY1A1, LOC100505878, DPH7, ASXL1, MYOZ1, CDIN1, TM7SF2, UNC119, TMEM52B,
KRT36, PRKCZ, IGDCC3, ACADL, IL36RN, BNIPL, LOC644656, PUSL1, COPB1, FXYD1, EMC3, PNLIPRP2, GAST, FMR1, MUC15, SMTNL2, GUCA2A, PNKP, ANO3, NKAIN4, SLC35F5, NRXN2, KANSL2, PRR19, KLC3,
SLC7A4, COL26A1, PABPC4L, OGG1, AQP10, RHOU, CCNL2, SULT2A1, THADA, NR2C2AP, CCDC186, ACTN3, PRSS35, ASZ1, FAM13C, RABGAP1, TCF7L1, TCF7L2, ZBTB26, PPP2R2B, C1orf53, ZNF223, EHMT1, EDC3, VWA1,
LHX3, AACSP1, IQCN, ZNF226, TSEN34, KCNJ8, ZNF79, VIPAS39, SLC6A4, GNAT3, GP6, TGM5, ZNF552, EID2, KPNA1, AKAP9, FATE1, NDUFA13, DOLK, ARID3A, WSCD2, CERS3, FREM2, TOMM34, EIF4G2,
SLCO1B1, HOXC13, FBXL20, GTF2I, PHF20, GPC5, LOC148709, ZNF816, ZNF331, CA4, CERS1, CUX1, CCDC6, KCNJ14, SLCO2B1, HOXD-AS2, SERPINA4, ANXA9, UBB, WDR73, RC3H2, HMGN3, LVRN, FBXO17, ZNF600,
RTL10, BCAT2, OMD, ZNF180, ARPC4, NOXA1, SP6, XPNPEP2, LYPD6, ARHGAP5-AS1, VPS35, PCDHB5, ZNF214, KRTAP3-1, GTPBP8, GJB6, CNTNAP4, C1orf21, PLAGL2, FAM169A, TFCP2, SNX2, TRIM45, ZNF383, NF1,
FGD5-AS1, HIGD1A, GABRA2, CAPNS2, BTC, CYYR1, CILP, AMOT, AGO3, AHSG, SSU72, SLC2A8, ZNF146, SLC30A2, SLC41A3, POU6F2, APOD, PSMD11

Low expression (287):
SOX14, HSPB6, CCDC60, TMX1, SPATA31G1, TSIX, LINC02873, ZCCHC13, ENAM, OR1A1, FGF14-IT1, EIF4E, FBXL15, LOC339593, PUDP, NAA80, CD226, OPTC, LMO3, PLXNB3, LOC100506526, CUEDC2, ARR3, TTTY10, UPP2,
CLCA1, IFT74, LOC100130100, CCDC102B, IFNA10, RPL10, SLC25A41, MMGT1, PRPH2, USP9Y, WFDC6, C9, ROBO2, GLP2R, MFNG, CIMIP4, LOC100507506, LOC100505918, LOC100505609, LMX1A, LAMTOR3, SGIP1, PWRN2, LOC100506790, EPB42,
METAP1, WDR38, GPRIN3, DPP6, SLC51A, LOC100130964, GJA4, SMYD3, FGF23, GARIN2, SERPINB8, TATDN3, SUFU, NR4A3, PRSS50, EPCIP, AJAP1, ARC, ST8SIA3, GPR52, LOC401324, DEFB121, CAAP1, NEU1, MAS1,
PLPPR1, NLRP10, HIF3A, CDC25B, CNDP1, NDST4, RBCK1, LOC100505635, GPR3, PHF7, LOC643923, UQCRQ, IDO2, UBE2D3, SEPTIN4, TMX3, TEX26-AS1, TRAV5, ZBTB18, RNASE2CP, CASS4, HIC1, SLC9A3, BTLA, ITGAD,
MIER3, LOC100507033, TACR2, EIF2D, LOC100506548, ARHGAP9, YRDC, DNAJB8, MORC1, HLA-DQA1, SAMD3, CD5L, RUNX2, CACNA2D4, ATP10A, PRKN, OR6B1, EIF4EBP1, CSF2, PLA2G2F, LMAN1, VSIG1, IL2RA, CFAP107, LOC100507513,
RIMOC1, SREBF1, PDE6H, ADGRE3, TIFA, LRTM1, RRH, PYY2, C3P1, VEGFA, NKX2-1-AS1, ARPP19, MAPKAPK2, LOC285889, TRAK2, EDEM1, AAA1, IPO11, DAP, ZNF24, NQO1, ANGPTL7, YY2, BFAR, NCAPG2,
OR4D1, MTTP, GABRA4, SPIN3, CETN1, LOC148696, HAUS1, CACNA2D3, NINJ2, ARK2N, ANKRD34A, PLAA, TEC, TKTL1, CISD2, CXorf38, LOC100507156, DNAJC13, ANKRD18A, RUBCN, INTS12, STAT6, CTDNEP1, HCST, RPS6,
OR10H3, LRP8, PHF8, IL33, ZG16B, MTUS2, SMCO3, SMIM15, LRRC4, CCDC140, ATP6V0B, UBA5, PLA2G2E, HORMAD1, GET1, FTSJ1, STK16, SLC26A9, APOBEC4, TRAV25, LINC01618, CARNS1, GPBP1, TTC16, CYP2C19,
LRRC19, MRPL3, ZFYVE27, LOC100422737, IER3IP1, LHFPL5, SLC12A5, TGM7, ESM1, CORO2B, ENPP3, OR52D1, CACNA1E, RAP1GDS1, TRIM8, KIRREL3-AS3, CCRL2, DNASE1L1, LOC100505478, TRBC2, CINP, ACTR1A, CTIF, AVPR2, HSPA13,
MYH16, ITIH2, TSPYL2, LSMEM2, SLC35B2, CYTH1, EPG5, FHAD1, OR51E2, RASSF3, GBF1, ARSA, TDRG1, STX10, TICAM1, SH3BP2, ALG1, VNN3P, TAF1L, CCDC39, IL23A, FHL5, ADAMTS12, STX11, CIDEA,
SDE2, PPDPFL, SNRNP27, LRRC18, SLC30A6, NPBWR1, PTAR1, NARS1, ANAPC10, BHLHE41, KRTAP4-2, GUCD1, BRD9, B3GALT1, TBX18, LRRC20, MYCT1, UBA7, ITPKA, ESR1, PDXP, PLA2G5, TAS2R38, TMEM130, IRF9,
MIA3, LOC100507330, PRSS54, ADAM7, ZC3H13, FAM221B, LRRC31, DPM3, DTNA, TTC33, OR51B2, LOC644794

Set: RERFGC1B
cell line derived from stomach (Cancer Cell Line Encyclopedia)
